Organism: Homo sapiens
Source: Harmonizome dataset TargetScan Predicted Nonconserved microRNA Targets
Set type: microRNA
Association: target gene-microRNA associations predicted using nonconserved miRNA seed sequences
Measurement: association by computational motif search

Genes (429):
DMAC2, SCN3B, POT1, SDHAF2, MLLT11, ZCCHC8, SELENOS, ATP1A4, RRAS2, CISH, NLRP5, ABHD12B, ASB9, GABPB1, CTDSPL2, KRT32, DMAC2L, TAF2, ARL8B, CLDN12, DCN, SRY, ZNF354A, TTPA, FEZ1,
RIOK2, CDCA7, SELENOH, SEZ6, CNGA1, ZNF337, SPINK5, DYNLL2, NANOS3, NFKBIA, RAB29, ERCC8, SLC22A11, CREM, ATOSB, MCTP1, ZNF532, MALL, CLRN1, RNF212, JAK1, NOS3, CFAP77, NHS, ZNF778,
SIGLEC9, PLEKHG7, STX1B, KCNB1, VPS11, ZNF714, ARHGAP30, PEX3, PHF6, WNT7A, NPHP1, GREB1, ADGRF5, RNF8, DPYSL4, BCAM, LMO7, ZNF626, SLC25A39, ADAP1, MTNAP1, MAX, SLC25A18, SIGLEC7, ZNF395,
ZNF22, INSC, METTL16, LRRC18, FCER1G, RPL37, PKLR, EIF2AK3, C17orf58, C8B, ZNF431, TMEM39A, RFTN1, IKZF4, INTS1, BTN1A1, PLS3, TMEM218, ZSCAN26, CAPN11, ZNF839, GSPT1, ADGRG3, OAS3, CDX1,
ODF2, TRIM14, RUNX1, C5orf46, SMARCC2, DRC11, FZD10, LACC1, BMPER, PLPP2, PKP1, TMEM178B, NSD3, FCRLA, ARMH3, BANF1, ZNF202, FCMR, ALDH3B2, C8orf34, P2RY4, FLT4, ROBO4, ATG13, DGKQ,
DHRSX, PRMT2IP, ARHGEF28, ABHD4, FAM89B, ZBTB40, DISC1, MS4A10, PML, GTPBP2, KCNJ6, ZSCAN18, C11orf21, STX18, KLF3, TMEM254, KLC4, CLXN, IFFO2, WDR93, CYB5D2, ZCCHC14, CS, AAGAB, PCOLCE,
RAPGEF3, NACC2, ITSN1, EEF1AKMT2, DPY19L2, LMOD1, TRIOBP, ORMDL1, FBXO27, FXR1, OCIAD1, CD320, IFI44L, GLIPR1, GBP6, CPSF7, TTC24, LDLRAP1, CEP170B, HOXC10, CDK18, CMIP, CD164L2, GJB3, SLC25A47,
CALR, KCNJ5, GULP1, MFN2, ABCC5, KRT8, ZHX2, SYCP2L, SFXN1, SV2A, MISP, ADRA2A, RTN3, DHX37, SH3BP1, RGSL1, AKT1, FAT2, POLR2L, THBS2, GMEB2, MX1, CD59, LRRTM4, NUCB1,
LOC554223, FOXE1, DMRTA2, UBL4A, FNDC5, CTDP1, SIPA1L3, HSD3B7, ANO7, MICAL3, UBE2O, CLIC4, KAT7, TMEM132B, CNNM1, GAB2, NTSR1, TTC23, TBC1D28, PLEKHM1, TMEM132C, PLXNA1, CLLU1, STK40, C17orf100,
L1CAM, PPP1R16B, ODR4, C10orf95, FPGT, FATE1, SNX20, NPTXR, ZDHHC17, MMP15, ZBTB11, AP4S1, MOB3A, COQ8B, ACAP3, PLCG1, CAVIN4, SMC6, AWAT2, PTP4A2, LRRC55, DRC4, TMEM95, TCL1A, ADAMTS4,
LYVE1, IVNS1ABP, ABHD6, TCTN3, HIF3A, XTBD1, RBP1, ABCA3, NWD2, TPH2, MAGT1, XPO5, TSPAN33, ATP6V0A1, MAPK8IP1, LCP1, COL22A1, AMER3, PTTG1IP, ZFP36L2, CCDC144NL, TMEM68, PLA2G2D, MRPS10, GPRIN1,
BRWD3, HAPLN4, CCDC184, GAN, SRRM3, CER1, NFKBIE, GGCX, NPFFR2, RALGPS1, IFITM10, CYTH4, ZNF510, KCNC1, LEKR1, ASB15, MLX, RC3H2, TRIM51, CLCN7, TRAPPC10, SPCS2, GPIHBP1, NEGR1, DDX60L,
CEP55, MINK1, HOXB9, NDNF, ARTN, ZNF558, RFX4, COL11A2, KLF11, NCAM1, STK10, USH1G, CYP2S1, UBE3A, C1orf94, C1QTNF6, PHF8, RHOBTB3, UBL4B, DAAM1, CYP3A5, ABCG2, SCRN1, IL27RA, FCHSD2,
NKAIN1, POLM, PIP5K1C, MTX3, ADAMTS17, TSHZ3, HOXB7, GAP43, MPP2, CLPTM1L, KDM5B, HOXA11, COL26A1, ARIH1, KRABD5, DENND10, UMODL1, ASXL1, IKZF1, TRIM49D2, EDA2R, RGL1, SPATA12, EFNA2, ADGRG1,
APEX2, DRD2, EMX2, SLC25A48, LDOC1, NSD2, GALNT10, HSDL2, PTPRB, TRIM49D1, GCSAM, ACTR3C, PXN, ALPK3, FAM13A, SLC7A6, CSF1R, RAPGEF1, VDAC1, TEX15, C21orf91, GLIPR2, ZNF655, USP11, TAF5L,
MAPKBP1, AP1M1, IGFBP5, CASP3, AMPD3, UGT3A1, ZER1, CILK1, SLC26A1, DCAKD, FLNB, FAM216B, XPNPEP3, APOOL, TRIM48, ZBTB39, LYRM9, PCDHB4, PLCXD3, PAPPA2, LEFTY2, TRA2B, FOXN1, JADE1, ABCA1,
MED15, PCDHAC2, PCDHAC1, AHNAK2, RAPH1, DDR1, PCDHA13, ANKRD1, PCDHA12, PCDHA6, PCDHA7, PCDHA4, PCDHA5, PCDHA9, RAB15, PCDHA2, ELP1, PCDHA11, PCDHA10, PCDHA8, UQCR10, NRCAM, FAM174B, CYP46A1, CHORDC1,
MAPKAPK2, PCDHA3, PCDHA1, ZNF630

Gene list: hsa-miR-4721
Link: http://www.targetscan.org/cgi-bin/targetscan/vert_70/targetscan.cgi?mirg=hsa-miR-4721
